Disease: adenocarcinoma in situ
Species: Xenopus tropicalis
Database: Alliance of Genome Resources disease annotations
Description: An in situ carcinoma that derives from epithelial cells of glandular origin.
Identifier: DOID:4943
Synonyms: Intraepithelial Adenocarcinoma; intraepithelial adenocarcinomas; Preinvasive Adenocarcinoma; preinvasive adenocarcinomas
Parent terms: is a adenocarcinoma; is a in situ carcinoma; is a Morphological and Microscopic Findings
Evidence codes: IEA electronic annotation

Associated genes (1):
- fancf (FA complementation group F): implicated via orthology, IEA based on FANCF (Hsa)
